Transcription factor: Ovol1 (ovo like zinc finger 1)
Species: Mus musculus
Database: TFLink, small-scale evidence

Targets (1):
- Ovol2 (ovo like zinc finger 2): inferred by curator [TRRUST]; PMID 17049212, 29087512
